Set: phosphatidylinositol phosphate biosynthetic process
Species: Homo sapiens
Database: Harmonizome dataset GO Biological Process Annotations 2025
Link: http://amigo.geneontology.org/amigo/term/GO:0046854
Set type: biological process
Association: gene-biological process associations from curated gene annotations
Measurement: association by literature curation

Genes (38):
- ATG14 (autophagy related 14)
- BECN1 (beclin 1)
- CLSTN1 (calsyntenin 1)
- EFR3A (EFR3 homolog A)
- EFR3B (EFR3 homolog B)
- HYCC1 (hyccin PI4KA lipid kinase complex subunit 1)
- HYCC2 (hyccin PI4KA lipid kinase complex subunit 2)
- IP6K1 (inositol hexakisphosphate kinase 1)
- IP6K2 (inositol hexakisphosphate kinase 2)
- IP6K3 (inositol hexakisphosphate kinase 3)
- ITPKA (inositol-trisphosphate 3-kinase A)
- ITPKB (inositol-trisphosphate 3-kinase B)
- ITPKC (inositol-trisphosphate 3-kinase C)
- PI4K2A (phosphatidylinositol 4-kinase type 2 alpha)
- PI4K2B (phosphatidylinositol 4-kinase type 2 beta)
- PI4KA (phosphatidylinositol 4-kinase alpha)
- PI4KB (phosphatidylinositol 4-kinase beta)
- PIK3C2A (phosphatidylinositol-4-phosphate 3-kinase catalytic subunit type 2 alpha)
- PIK3C2B (phosphatidylinositol-4-phosphate 3-kinase catalytic subunit type 2 beta)
- PIK3C2G (phosphatidylinositol-4-phosphate 3-kinase catalytic subunit type 2 gamma)
- PIK3C3 (phosphatidylinositol 3-kinase catalytic subunit type 3)
- PIK3CA (phosphatidylinositol-4,5-bisphosphate 3-kinase catalytic subunit alpha)
- PIK3CB (phosphatidylinositol-4,5-bisphosphate 3-kinase catalytic subunit beta)
- PIK3CG (phosphatidylinositol-4,5-bisphosphate 3-kinase catalytic subunit gamma)
- PIK3R1 (phosphoinositide-3-kinase regulatory subunit 1)
- PIK3R4 (phosphoinositide-3-kinase regulatory subunit 4)
- PIP4K2A (phosphatidylinositol-5-phosphate 4-kinase type 2 alpha)
- PIP4K2B (phosphatidylinositol-5-phosphate 4-kinase type 2 beta)
- PIP4K2C (phosphatidylinositol-5-phosphate 4-kinase type 2 gamma)
- PIP5K1A (phosphatidylinositol-4-phosphate 5-kinase type 1 alpha)
- PIP5K1B (phosphatidylinositol-4-phosphate 5-kinase type 1 beta)
- PIP5K1C (phosphatidylinositol-4-phosphate 5-kinase type 1 gamma)
- PIP5KL1 (phosphatidylinositol-4-phosphate 5-kinase like 1)
- SMG1 (SMG1 nonsense mediated mRNA decay associated PI3K related kinase)
- TMEM150A (transmembrane protein 150A)
- TTC7A (tetratricopeptide repeat domain 7A)
- TTC7B (tetratricopeptide repeat domain 7B)
- UVRAG (UV radiation resistance associated)
